Organism: Mus musculus
Source: Alliance of Genome Resources disease annotations
Evidence codes: IEA electronic annotation; TAS traceable author statement

Associated genes (3):
- Diaph1 (diaphanous related formin 1): implicated via orthology, IEA based on dia (Dme)
- Diaph2 (diaphanous related formin 2): implicated via orthology, IEA based on dia (Dme)
- Diaph3 (diaphanous related formin 3): implicated, TAS (Tg(CAG-Diap3)924Lesp) PMID:23441200; TAS (Tg(CAG-Diaph3)771Lesp) PMID:23441200 | implicated via orthology, IEA based on DIAPH3 (Hsa), dia (Dme)

Disease: autosomal dominant auditory neuropathy 1
An autosomal dominant nonsyndromic deafness characterized by preservation of outer hair cell function and abnormal or absent auditory brainstem responses that has material basis in heterozygous mutation in the DIAPH3 gene on chromosome 13q.
Identifier: DOID:0060690
Synonyms: auditory neuropathy, nonsyndromic dominant; AUNA1; DIAPH3-RELATED CONDITION; NSDAN
Parent terms: is a autosomal dominant nonsyndromic deafness; is a Auditory Neuropathy
